# resistance to glyoxal

Organism: Schizosaccharomyces pombe
Source: PomBase single-locus phenotype annotations

An increased chemical resistance phenotype observed in the vegetative growth phase of the life cycle in which cells grow in the presence of a higher concentration of glyoxal than normal.

Genes whose perturbation gives this phenotype (4):
- glo1 (glyoxalase I glo1): glo1+ (wild_type, Overexpression, cell growth assay) PMID:24758716
- hsp3101 (glyoxylase III Hsp3101): hsp3101+ (wild_type, Overexpression, cell growth assay) PMID:24758716
- hsp3102 (glyoxylase III Hsp3102): hsp3102+ (wild_type, Overexpression, cell growth assay) PMID:24758716
- sdj1 (glyoxylase III Sdj1): sdj1+ (wild_type, Overexpression, cell growth assay) PMID:24758716

Identifier: FYPO:0003407
Synonyms: resistance to glyoxal during vegetative growth; resistant to glyoxal
Parent terms: is a increased resistance to chemical during vegetative growth
